inositol phosphate biosynthetic process
Caenorhabditis elegans, Gene Ontology annotations

The chemical reactions and pathways resulting in the formation of an inositol phosphate, 1,2,3,4,5,6-cyclohexanehexol, with one or more phosphate groups attached.

Identifier: GO:0032958
Synonyms: inositol phosphate anabolism; inositol phosphate biosynthesis; inositol phosphate formation; inositol phosphate synthesis
Parent terms: is a inositol phosphate metabolic process; is a polyol biosynthetic process; is a organophosphate biosynthetic process
Aspect: biological process
Evidence codes: IBA biological aspect of ancestor; IEA electronic annotation

Genes annotated directly (2):
- F46F11.1 (Inositol hexakisphosphate and diphosphoinositol-pentakisphosphate kinase): involved in, IBA
- ippk-1 (Inositol-pentakisphosphate 2-kinase): involved in, IBA

Genes annotated directly: involved in, IEA; IBA (5):
F30A10.3 ipmk-1 lfe-2 T20F7.3 Y22D7AR.6
